Organism: Mus musculus
Source: PTMsigDB
Category: kinase substrate sites curated by PhosphoSitePlus

Substrates and sites (1):
- Stk17b (serine/threonine kinase 17b (apoptosis-inducing)): S12; S351; S362; S328; S348; S333; S10

Kinase: DRAK2/Stk17b
